Organism: Candida parapsilosis CDC317
Source: Gene Ontology annotations
Aspect: biological process
Evidence codes: IEA electronic annotation

Genes annotated directly (3):
- CPAR2_207040 (TFIIH complex serine/threonine-protein kinase subunit): acts upstream of or within, IEA
- CPAR2_402830 (chromatin-binding transcription coactivator): acts upstream of or within, IEA
- ESS1 (peptidylprolyl isomerase): acts upstream of or within, IEA

GO term: positive regulation of transcription initiation by RNA polymerase II
Any process that increases the rate, frequency or extent of a process involved in starting transcription from an RNA polymerase II promoter.
Identifier: GO:0060261
Synonyms: positive regulation of transcription initiation from RNA polymerase II promoter
Parent terms: is a positive regulation of transcription by RNA polymerase II; is a regulation of transcription initiation by RNA polymerase II; is a positive regulation of DNA-templated transcription initiation
Regulates: positively regulates transcription initiation at RNA polymerase II promoter
